Oxidoreductase unspecific (OR)
Therapeutic Target Database, successful target



Drugs by highest clinical status
Approved: Olsalazine (modulator)
Phase 1/2: EPICATECHIN (modulator)
